Transcription factor: ZNF728 (zinc finger protein 728)
Species: Homo sapiens
Database: ChEA3, GTEx co-expression library
Content: the 300 genes whose expression follows the factor's most closely across GTEx samples

Co-expressed genes (300):
C8orf88, CLGN, LINC00654, GPR135, TSPYL5, MLF1, DNAJC5G, TDRD1, ZNF677, NKAPL, CCDC121, AKR1E2, IHO1, DYRK3, CCDC158, MEX3B, ZNF723, RNF17, TUBA3D, MROH7, MOV10L1, FAM228A, IQUB, CCDC87, SPDYA,
CCDC116, CCDC91, RGS22, DDX4, REC114, SHCBP1L, RBM46, MEIOC, FBXO24, EFCAB6, STK31, SPATA31D1, KLHL10, MAEL, CATSPERT, LINC01206, CCER1, WDR62, FAM217A, OR2H1, ALMS1, SPESP1, EXD1, PIWIL1, ZNF729,
GSTM3, POM121L2, RAB11FIP5, NUP210L, ASZ1, TENT5D, TULP2, AKAP1, KLF17, C2orf78, TEX14, ZNF541, NUTM1, WDR87, FKBP6, RBMXL2, DYNC2I1, SPACA1, TMX4, SLC25A31, ADAM29, HSF5, HORMAD2, FAM221B, PHF7,
C5orf47, LINC01606, SLFNL1, ACRV1, DNAAF8, LINC00906, LINC01609, AKAP3, DDX53, DYRK4, EID3, DMRTB1, DCAF4L2, LYZL4, DNM1P46, LDHAL6B, INCA1, CCDC185, FBXW5, SPATA31F1, KDM4D, SOX30, MISFA, HSF2BP, DDX20,
SLC25A3P1, GARIN5B, PWRN2, SYCP3, TERB1, TUBB4B, RGSL1, FNDC11, KRABD1, DNAH8, SPACA7, DNAAF3, ZPBP2, TKTL2, CCDC54, SPATA31H1, PKDREJ, TEX15, PFN4, ZNF479, DDX43, SLC6A16, ACRBP, PHACTR2-AS1, NAA11,
ZNF546, CCNY, SPATA22, LINC01095, IFT122, NT5C1B, ADAM2, ACTRT3, IPO5, SMC1B, JHY, LINC00837, LINC00454, ACTL7B, LINC00658, ERICH2, CALR3, C1orf56, SPATA19, CTAGE1, MROH2B, COX8C, FAM229B, AGBL5, C16orf90,
DAZL, TCAM1P, C16orf96, ACTRT2, TSPYL6, RNF133, KRT18P55, TDRD10, FAM186B, CSMD2-AS1, DRC10, AKAP4, MARCHF11, RNF126P1, ZFAND4, FSCB, MEX3C, CCDC136, DSCR8, GAPDHS, OPN5, UBL4B, ZPBP, LRRC74A, ZNF829,
TEX56P, ACR, ODF2, DEUP1, MYCBPAP, BRDT, CPA5, TSKS, ZC3H11D, RNF38, SMKR1, DDI1, BTG4, PAPOLB, FLACC1, C1orf167, SYCP1, ERICH6, TBC1D28, DNAJB8, RSPH6A, SPATA24, FAM186A, IRGC, HDGFL1,
PRSS54, RBM44, PCSK4, KCTD19, CCDC89, REXO5, SPATA42, USP29, LINC01304, ATXN3L, CCDC172, CFAP97D1, PLCZ1, YBX2, REDIC1, ADAM32, TEX38, SPATA31G1, SPACA4, ABHD1, MORC1, FANCD2OS, RPL39L, UBQLN3, MROH8,
CABYR, RNF148, PACRG-AS2, LEMD1, ZNRF4, TMCO5A, TTC21A, CATSPERE, CCDC196, CCT8L2, SAYSD1, TRIM36, MROH5, TMEM239, GOLGA2P9, TTLL13, PROCA1, VWA3B, TUBA3C, ADAM18, TSBP1, GKAP1, KIF2B, LDHC, CHCT1,
ADAM20, RGPD3, DMRTC2, SUN3, LINC02901, H1-7, PPM1G, ADAM30, GLIPR1L2, TSGA13, GALNTL5, TCP11, CLPB, BOD1L2, TTTY12, SPACA3, PRRC2A, SLCO6A1, SPINK2, CCDC27, SPEM1, FAM47B, IQCF1, PACRGL, TBATA,
IGSF11-AS1, MEIOB, LINC01491, CCDC182, CETN3, CATSPERD, C10orf62, LRRC37A6P, C20orf141, SPATA31D3, MARCHF10, SLC9B1, LEF1-AS1, SMG7-AS1, TPD52L3, LCA5L, UBE2U, MAJIN, TBC1D21, SPPL2C, TXNDC2, LINC01471, AXDND1, CAPN11, ZC2HC1C
